Gene list: CSNK1D human kinase ARCHS4 coexpression
Species: Homo sapiens
Database: Enrichr library ARCHS4 Kinases Coexp
Set type: genes whose expression correlates most with the named gene across public RNA-seq samples
Resource: http://amp.pharm.mssm.edu/archs4

Genes (299):
ABCA7 ABHD17A ACIN1 ADGRE5 AKAP8L AKT1 AKT1S1 ANAPC2 ANKRD52 ANXA11 APH1A ARAP1 ARFGAP1 ARHGDIA ARHGEF1 ARHGEF18 ARHGEF2 ATG2A ATN1 ATP13A1 ATXN2L ATXN7L3 AXIN1 BAG6 BAZ2A
BCL3 BCL9L BRD2 BRF1 BTBD2 CAMTA2 CANT1 CAPN15 CAPNS1 CARM1 CBX7 CCAR2 CENPB CHD3 CHERP CHMP2A CHMP4B CIC CLASRP CLCN7 CLPTM1 CLUH CNOT3 CPSF1 CPSF7
CRTC2 CSK CSNK1G2 CTC-479C5.12 CTD-3214H19.4 CTDNEP1 CTDSP1 CTDSP2 DAZAP1 DCAF15 DDX39B DENND4B DGKQ DHX34 DHX38 DNAJC5 DNM2 DUS1L EDC4 EFHD2 EHBP1L1 EML3 ENGASE EPN1 ERF
ERGIC1 EXOC7 FASTK FBRS FBRSL1 FBXL19 FLII FMNL1 FURIN FUS FXR2 FZR1 GAA GAK GANAB GGA3 GIGYF1 GMIP GNAI2 GNB1 GNB2 GRINA GRK2 GSK3A GTPBP1
HAX1 HDAC10 HDAC7 HGS HNRNPL HNRNPUL1 HNRNPUL2 HNRNPUL2-BSCL2 IL10RB INF2 INO80E INPPL1 INTS1 ISY1-RAB43 ITPK1 KDM2A KDM5C KDM6B KHNYN KHSRP KLF16 KMT2B KMT2D KSR1 LASP1
LDB1 LEMD2 LENG8 LMF2 LRCH4 LRFN3 LRP10 MAFK MAML1 MAN2C1 MAP2K2 MAP3K11 MAP7D1 MAPK8IP3 MAPKAPK2 MARK2 MAZ MBD6 MED15 MED25 MGAT4B MGRN1 MINK1 MLLT1 MLLT6
MOGS MTA1 MXD4 MYH9 MYO9B NACC1 NADK NBEAL2 NCOR2 NDOR1 NELFB NEURL4 NOP9 NUCB1 NUDCD2 NUMA1 OGFR PACS1 PBX2 PCNX3 PHC2 PIEZO1 PITPNM1 PKN1 PLEKHM2
PLXNB2 PNPLA6 POLR2A POM121 PPP1R12C PPP1R9B PPP6R1 PPP6R2 PRKACA PRKCSH PRPF19 PRR12 PRRC2A PRRC2B PTBP1 PTGDR PTOV1 PTPA PTPN23 PXN RAB1B RAB35 RAB5C RABL6 RAI1
RALGDS RAPGEF1 RARA RAVER1 RELA REXO1 RGL2 RHOT2 RNF40 RNF44 RNPEPL1 RP11-788M5.3 RPL28 RPS6KA4 RSBN1L RUSF1 SART1 SBF1 SBNO2 SCAF1 SCRIB SCYL1 SDF4 SEC16A SEPTIN9
SETD1A SF1 SF3A2 SGSM2 SH2B1 SH3BP5L SH3GLB2 SIN3B SKI SLC38A10 SLC4A2 SMARCE1P2 SMG5 SNRNP70 SRCAP SRRM2 SRRT STAT6 STK11 STK40 STRN4 SUN2 SUPT5H SUPT6H SYMPK
SYVN1 SZRD1 TAF15 TAF1C TAOK2 TBC1D9B TEPSIN TFE3 TGFB1 TLE5 TMEM250 TMEM259 TMEM94 TMUB1 TNFRSF1A TNRC18 TOR1A TRABD TRAF7 TRAPPC10 TRAPPC14 TSC22D4 TYK2 U2AF2 UBALD1
UBTF ULK1 UPF1 USF2 USP19 VASP WASH2P WDTC1 XAB2 XPO6 ZBTB7B ZC3H7B ZDHHC8 ZFAND3 ZFTRAF1 ZMIZ2 ZNF316 ZNF512B ZNF598 ZNF646 ZNF768 ZNF865 ZSWIM8 ZYX
